Organism: Mus musculus
Source: singleCellBase
Tissue: Kidney

Markers, PMID 32938648 (5):
Bmpr1b, Egfem1, Frmpd4, Kif26b, Phactr1

Cell type: C.d.principal, Kidney
Papers: Only Hyperuricemia with Crystalluria, but not Asymptomatic Hyperuricemia, Drives Progression of Chronic Kidney Disease
